Organism: Homo sapiens
Source: Harmonizome dataset GO Biological Process Annotations
Set type: biological process
Association: gene-biological process associations from curated gene annotations
Measurement: association by literature curation

Genes (25):
NHERF1, SLC27A5, SLC10A6, ATP8B1, SLCO1A2, SLCO1B1, SLC10A2, ABCC3, AQP9, AKR1C1, SLCO1B3, AKR1C4, SLC10A5, BAAT, SLC10A3, FABP6, AQP8, STARD10, SLC10A1, MIP, ABCB11, SLC51B, SLC10A4, SLC51A, ALB

Gene list: bile acid and bile salt transport
The directed movement of bile acid and bile salts into, out of or within a cell, or between cells, by means of some agent such as a transporter or pore. (Gene Ontology, GO_0015721)
Link: http://amigo.geneontology.org/amigo/term/GO:0015721
